Organism: Homo sapiens
Source: Enrichr library BioPlex 2017
Set type: proteins that physically interact with the named protein or belong to its complex
Resource: http://bioplex.hms.harvard.edu/

Genes (11):
- CCT2 (chaperonin containing TCP1 subunit 2)
- CCT3 (chaperonin containing TCP1 subunit 3)
- CCT4 (chaperonin containing TCP1 subunit 4)
- CCT5 (chaperonin containing TCP1 subunit 5)
- CCT6A (chaperonin containing TCP1 subunit 6A)
- HSPA8 (heat shock protein family A (Hsp70) member 8)
- RUFY3 (RUN and FYVE domain containing 3)
- TAB1 (TGF-beta activated kinase 1 (MAP3K7) binding protein 1)
- TCP1 (t-complex 1)
- UBAC1 (UBA domain containing 1)
- ZNF703 (zinc finger protein 703)

Set: GANAB
